HOXD4 (homeobox D4)
Homo sapiens, ChEA3 tissue library, lymphatic

Content: genes co-expressed with the factor in samples of this tissue

Co-expressed genes (300):
RSPH4A, FOXF2, SYS1-DBNDD2, DIXDC1, HNRNPA3P4, RP11-438L7.3, RP4-778K6.1, TAGLN2P1, CDSN, RP11-488C13.1, RP11-39C10.1, RP11-104G3.7, MTND5P24, WIZP1, RPL7P32, AC005488.11, RP11-177C12.1, XXBAC-BPG541D20.6, RAB1C, MXRA5Y, KRT8P48, XXBAC-BCX360G3.2, XXBAC-BPG554J19.2, NUS1P1, G6PC2,
PLEKHA3P1, AC007229.3, PGPEP1L, MCEMP1, ERVFRD-3, TP53I3, ATP8A2P2, TCEA1P4, CCDC74BP1, PGR, RPL5P4, NPM1P33, XXYLT1, LIPN, RP11-290L1.4, VN1R2, AGBL3, URAHP, AC069368.3, GALNT17, ANKRD34A, HRH4, PLPPR3, GAS2, SYN3,
SMIM1, CH17-64J14.4, AC006014.8, RLIMP2, KREMEN1, LLNLF-173C4.1, DORIP1, NIFKP4, MTCO1P2, TPMTP1, RASIP1, SLC49A4, DSTYK, RAB3D, TESMIN, KLHL2P1, RPL23AP7, RASL11A, CYP4F22, COL4A6, DNAJC5, CTD-2207L17.1, RP11-326A19.5, MSS51, IFITM10,
MRPL37P1, SIX3, INSYN2A, CCNJ, RP11-514O12.4, SORT1, PPP1R14D, ASPDH, PIGHP1, RAB6B, GPR141, MIEF2, KXD1, SLC16A12, RASGRP4, IQSEC2, ZNF658B, OR5AK4P, STK40, SEMA5B, EID2, KDELR3, RAB31, ACOT1, SAC3D1,
ADGRE4P, EPM2A, LLNLF-173C4.2, IGLV1-36, LMTK2, ABC13-47656900H15.1, ULK2, C1orf52, DOK7, TMEM11, TMEM213, LRRC70, SNX7, PRELID3A, BTBD19, CTD-2006C1.13, ZNF716, BRD7P4, STAG3L1, TMEM170B, REEP1, REM2, SLC36A4, EGFLAM, GIPC3,
RP11-212P7.1, TM2D2, MPP4, IMPDH1, GPR157, AGO4, SAMD14, TMED7-TICAM2, C1orf167, NPAS3, COL9A1, DNAJC25, COQ7, EFL1P1, AURKC, TMEM169, TMEM64, RP11-124L9.6, IL6R, MACIR, POMT2, TECPR2, LPGAT1, MAPK14, WNT11,
ASB18, CFAP157, MAFG, TREM1, TMEM126A, CRIPTOP6, NFAM1, BBS10, C20orf96, ERN2, RP11-93O17.2, KIF3A, ZNF197, GAS2L1, PICK1, ELP4, SAP30L, MRPL45, FOXK1, MSMP, C1DP1, BBS1, NAMPTP1, PRSS27, ST20,
FOXO4, RP11-453N18.1, CTAGE15, CAMKK2, GAS7, TMC7, BTBD7, TYW1B, GNAI1, RRAGB, IMPG2, IL10RB, RPS7P11, GDPD1, FLOT2, RP11-124D2.7, SPAST, RP11-497H16.7, ESYT3, PRTN3, FBXW11, RP11-295K3.1, SLC36A1, PDIA5, RALGAPA2,
RP11-175P13.3, GSDMC, HSD17B1, CCDC198, MBTPS2, IGF1R, UST, TRIM25, DNM3, GPHN, ZNF438, ZBTB7A, TP53INP2, SCARF1, TMEM267, DUSP14, CCNY, GPR153, ZNF771, IRS2, ADGRE1, FBXL22, ERLIN1, TSEN34, SETP5,
TTC39A, TMEM107, TDRP, CAMKK1, CTAGE8, ZBTB39, TTC23, DIABLO, HPS6, RIT1, SPPL2A, AP5B1, FSD2, SWI5, EMC3-AS1, RP1-76C18.1, SOS2, AEBP2, PCGF6, JOSD2, URGCP, PSTK, FAM171A1, GNAQ, PDCL,
KIRREL1, APBA1, LCN15, CPD, NACC2, RP11-680G24.4, H3P6, DNAJC13, UCK2, CEP68, RPS4XP22, SPECC1L-ADORA2A, GS1-124K5.12, SLC35A5, DOCK8-AS1, GNL1, KIF16B, EEF1A1P5, TBX6, SCUBE2, SAMD11, TANGO2, KIAA0513, DNAH7, KCNMA1,
NOSTRIN, PLK2, KIAA0930, RP11-648O15.1, AREL1, EXD1, RP11-515E23.1, NR2F2, DOCK6, WDR37, CHST15, PDXP, ACP2, RNF141, PGAP4, MTF1, PTCHD4, CDH23, GATA2, UBE4B, LRFN3, PKD1P5, CDC42BPB, TBC1D16, TMEM91
